Organism: Mus musculus
Source: MSigDB 2026.2.Mm, Mammalian Phenotype Ontology

Members (155):
Acvr1, Acvr1b, Adam10, Adamts9, Amn, Arc, Arhgap29, Arid1a, Armc5, Axin1, Bmp4, Bmp5, Bmp7, Bmpr1a, Bmpr2, Bptf, Brca1, Chd8, Chrd, Chuk, Cluap1, Cops3, Cripto, Csnk2a1, Ctnnb1,
Cxxc1, Cyp4f39, Dact1, Ddx11, Dhx9, Dkk1, Dll1, Dll3, Drap1, Dync2i2, Dync2li1, Ecsit, Eda, Eif4g2, Elf5, En1, Eomes, Epb41l5, Epha2, Exoc4, Exosc1, Ext1, Ext2, Fdxr, Fgf10,
Fgf8, Fgfr1, Fgfr2, Fn1, Foxa2, Foxd3, Foxf1, Foxh1, Fuz, G6pdx, Gas1, Gclc, Gdf3, Gli3, Gng5, Gnpnat1, Gpr161, Grem1, Grhl3, Gt(ROSA)26Sor, Hand2, Hira, Hnf4a, Irf6, Isl1,
Itga5, Jag2, Kat2a, Kmt2a, Lhx1, Lrp4, Lrp6, Macf1, Mecom, Mesd, Mesp1, Mesp2, Metap2, Mib1, Mixl1, Msgn1, Mtch2, Mycn, Myl1, Nckap1, Nf2, Nfe2l1, Nodal, Nsd1, Nup133,
Otx2, Ovol2, Pax2, Pdpk1, Pierce1, Pik3c3, Pitx2, Pkn2, Pknox1, Plpp3, Pofut2, Poglut1, Ppp1r35, Ppp1r8, Ppp2ca, Prickle1, Prkar1a, Ptpn11, Rac1, Rad51, Reck, Ripk4, Rspo2, Rtel1, Sfn,
Ski, Slc31a1, Smad2, Smad4, Smarcc1, Sox17, Sp8, Srf, Stat3, Supt20, T, Tbx3, Tbx6, Tcf15, Tcf7l1, Tenm4, Tfap2c, Tgfb3, Tjp2, Trim28, Trim59, Trp63, Tsg101, Ubiad1, Vps41,
Wls, Wnt3, Wnt5a, Xrcc1, Zfp568

Gene set: MP_ABNORMAL_GERM_LAYER_MORPHOLOGY
any structural anomaly of the layer of cells produced during the process of gastrulation during the early development of the animal embryo, which is distinct from other such layers of cells, as an early step of cell differentiation
Exact source: MP:0014138
